Organism: Mus musculus
Source: miEAA, miRWalk GO mature

microRNAs (8):
- mmu-miR-146a-5p
- mmu-miR-15a-5p
- mmu-miR-17-5p
- mmu-miR-196a-5p
- mmu-miR-19b-3p
- mmu-miR-1a-3p
- mmu-miR-34b-5p
- mmu-miR-363-3p

microRNA set: GO2000679 positive regulation of transcription regulatory region dna binding
